GO term: N-acylsphingosine galactosyltransferase activity
Species: Sus scrofa
Database: Gene Ontology annotations
Description: Catalysis of the reaction: N-acylsphing-4-enine + UDP-alpha-D-galactose = a beta-D-galactosyl-(1<->1')-N-acylsphing-4-enine + H+ + UDP.
Identifier: GO:0003851
Synonyms: 2-hydroxyacylsphingosine 1-beta-galactosyltransferase activity
Parent terms: is a UDP-galactosyltransferase activity
Aspect: molecular function
Evidence codes: IEA electronic annotation

Genes annotated directly (1):
- UGT8 (UDP glycosyltransferase 8): enables, IEA
